CRHR2 (Homo sapiens): relations recorded in curated interaction databases

CRHR2 interacts with APP (BioGRID) [PMID 21832049]; CRH (IntAct/BioGRID/HPRD) [PMID 8243338, 20966082]; DRD1 (IntAct) [PMID 31969820]; GPR35 (IntAct/BioGRID) [PMID 28298427]; LBP (BioGRID) [PMID 12110614]; MALL (IntAct/BioGRID) [PMID 32296183]; UCN (IntAct/HPRD) [PMID 8612563, 20966082]; UCN2 (IntAct/HPRD) [PMID 11416224, 20966082]; UCN3 (IntAct/HPRD) [PMID 11329063, 20966082].